Organism: Rattus norvegicus
Source: Rat Genome Database disease ontology annotations
Evidence codes: ISO sequence orthology

Genes annotated directly (1):
- Proc (protein C, inactivator of coagulation factors Va and VIIIa): ISO from ClinVar PMID:10805275; ISO PMID:11434940; ISO from CTD PMID:14707701; 2 more

Further genes annotated to more specific terms (5):
- Clcn2 (chloride voltage-gated channel 2)
- Ggcx (gamma-glutamyl carboxylase)
- Pc (pyruvate carboxylase)
- Serpine1 (serpin family E member 1)
- Vwf (von Willebrand factor)

Disease: protein C deficiency
A thrombophilia that is characterized by recurrent venous thrombosis and that has material basis in heterozygous mutation in the PROC gene on chromosome 2q14.
Identifier: DOID:3756
Synonyms: Hereditary Thrombophilia Due To Protein C Deficiency; Protein C Deficiencies
Parent terms: is a autosomal dominant disease; is a thrombophilia; is a blood protein disease; is a Inherited Blood Coagulation Disease
Child terms with annotated genes: Acquired Protein C Deficiency (1); Congenital Thrombotic Disease, due to Protein C Deficiency (5)
